# antennal lobe glomerulus DA4m

Organism: Drosophila melanogaster
Source: Alliance of Genome Resources curated wild-type expression

DA4 glomerulus medial to DA4l. It is larger in males than females (Grabe et al, 2016).

Genes expressed here (2):
- Or2a (Odorant receptor 2a): (adult stage, in situ reporter) PMID:16139208
- Toll-6 (Toll-6): (pharate adult stage P8, immunohistochemistry) PMID:25741726; (pharate adult stage P8, in situ reporter) PMID:25741726

Identifier: FBbt:00007361
Synonyms: antennal lobe glomerulus DA4 medial compartment; DA4m
Parent terms: is a antennal lobe glomerulus DA4; is a adult olfactory antennal lobe glomerulus
